Organism: Homo sapiens
Source: Enrichr library Virus-Host PPI P-HIPSTer 2020
Set type: human proteins that interact, or are predicted to interact, with a virus or viral protein
Resource: http://phipster.org/

Genes (55):
HNRNPH1, VHL, CHD2, VCP, CHD1L, VCAM1, BAG3, EIF4A1, SMARCA5, DDX18, YWHAQ, SMARCAL1, HNRNPR, DDX4, ERCC6L2, ARRB2, SMARCAD1, MAGOH, RBM8A, SUMO2, DDX6, NPM1, DDX20, APP, YWHAG,
DHX9, PABPC1, DDX21, DDX47, YWHAZ, DDX27, TUBB, DDX41, ITGA4, RAD54B, ELAVL1, DDX3Y, EIF4A3, INO80, SRPK2, DDX3X, NUCLEOLIN, STAT1, ATM, ERCC6, DDX5, EP300, HNRNPM, ZRANB3, GRB2,
BRCA1, FN1, EIF4A2, DHX40, TK1

Set: Molluscum contagiosum virus subtype 1 MC123R (gene: MC123R)
